Gene set: Secondary Sj??gren's syndrome
Species: Homo sapiens
Database: Enrichr library DisGeNET
Set type: genes associated with a disease
Resource: https://www.disgenet.org

Genes (10):
- TNFRSF11A (TNF receptor superfamily member 11a)
- SSB (small RNA binding exonuclease protection factor La)
- IL17A (interleukin 17A)
- MBL2 (mannose binding lectin 2)
- TRIM21 (tripartite motif containing 21)
- HLA-DRB1 (major histocompatibility complex, class II, DR beta 1)
- TNFRSF11B (TNF receptor superfamily member 11b)
- HLA-A (major histocompatibility complex, class I, A)
- IFI16 (interferon gamma inducible protein 16)
- SPTAN1 (spectrin alpha, non-erythrocytic 1)
